Organism: Homo sapiens
Source: miEAA, miRBase Seed family mature

microRNAs (1):
- hsa-miR-125a-3p

microRNA set: CAGGUGA
